Relations of Homo sapiens F12 in MSigDB transcription factor motif sets, through Pathway Commons

F12 has its expression controlled by HNF4A; NR2F2; PITX2; PPARA; TCF3.